Transcription factor: HEXIM1 (HEXIM P-TEFb complex subunit 1)
Organism: Homo sapiens
Source: TFLink, small- and large-scale evidence (part 4 of 4)

Targets, continued:
KIAA0319, OSGIN1, ENPP7, ACTL6B, GTPBP4, MAGOHB, SLC25A19, ZZZ3, GDI1, RBX1, RTF2, TCEA2, PPP1R12A, NUP210L, MSLNL, CNPPD1, EIF2D, ADGRG4, ETV3, SYNJ2, DMXL2, OR3A2, SFXN5, NUP42, SYCE3,
RBBP6, PLXNA2, PRKAA1, CACNA1I, CACUL1, NOP56, RTN4RL1, TMEM218, KLHL23, FOS, PLCB1, CFAP77, MGARP, SLC17A5, METTL5, FAM228B, AAMDC, MED25, PRKN, FTH1, DLG4, SH2D4B, DDX42, SPIN2B, NF2,
SECISBP2, RGS3, ZNF584, EIF4H, RELN, GZMM, MTREX, TH, PIP4K2C, NRARP, NBL1, AKAP5, PATL1, DNAI1, GALNT7, SMS, SLC71A1, NAMPT, TMC8, STRA6, AGPAT2, ART5, CHCHD5, RPL19, HLA-B,
UQCRH, POPDC1, PHACTR3, ACY1, C2orf15, MTCL1, ZNF703, ABI1, TSPOAP1, B4GALT1, GRM5, SLC9A6, TXNRD1, TMEM141, SCTR, PIR, RPL36, ZMYND11, ENKUR, RCBTB1, TNFRSF12A, IFI27L2, NGEF, ARPP19, RPL5,
CCL27, LPCAT4, MOV10L1, EFNA3, CFAP276, KCTD15, DNAI7, ANKMY1, OBSL1, FBXW9, ECD, TMCO4, MAP2K3, GPR157, ARMC2, SPOCK1, S1PR3, MROH6, CAMK1D, ABCC1, TSEN2, TXNDC9, POLK, EIF2S3B, TOMM40,
C8orf48, CDC37L1, HLF, TRPV1, GPM6A, TPBG, RPS15, C17orf75, PSMC3, HSF1, STXBP1, TMEM134, GINS2, RIC1, SLC25A10, HOXD13, NAXE, PPCS, CDH8, CSNK2A2, PREX2, CDC37, UGGT2, DTWD1, NEIL2,
BHLHE23, AHSA1, TSPYL6, TREX1, COQ10B, UBXN11, OS9, TBL2, RBM42, NRG1, ZNF732, STX12, SLC43A1, SRRD, MELK, PRDM2, ATP2B3, CPQ, OST4, LRRC26, COL6A2, CYTH4, SLC61A1, PGLYRP1, SLC7A1,
EFCAB5, PDGFRB, HAPLN3, YWHAZ, SCP2, C22orf15, SSTR3, GFI1B, ITFG1, EYA3, YY1AP1, NXF1, SERTAD1, DNAH3, PAQR9, HOXA5, SYDE1, PATL2, SLC66A1LP, CA8, LMNTD2, ARAP2, FAM3A, PRKCZ, ZNF521,
ZMPSTE24, SCAPER, BIVM, CYB561A3, CDC42, OXTR, NCCRP1, LITAF, AIFM1, PSMB3, IDE, FKBP2, IGHD, TMEM219, VPS28, GBA1, ATF7IP, VAMP7, TMEM132E, TMEM182, HERPUD1, ZNF32, SLC35D4, ATP6V1C1, NFS1,
COQ8A, TMX4, PABIR1, SKIDA1, RPRD1B, MYOCD, SH2D5, NOTCH3, SNURF, SLC22A5, MRPL58, ABCC8, GNB1L, UROD, SERINC2, SAMTOR, TFRC, ZNF827, NIPAL2, NKAIN4, WNK2, CCDC85C, ZNF511-PRAP1, WFDC2, SVOPL,
TTC12, FRAS1, FLOT2, SPATA18, DGKQ, TM9SF2, ZW10, ITPKA, MAK16, TRIM45, ANKRD40, PMM1, CLSTN3, PTRH1, NSMCE2, PRDX2, NHERF2, EFHB, RFX4, TAS1R1, HMGB1, CITED1, ANP32E, KCTD14, TMEM170B,
PIERCE1, CFAP97, MOGAT3, OPRD1, TM7SF3, HEXIM2, CCDC27, DHX30, GPC4, SPATA1, FMO5, PHLDA3, ZNF398, TADA1, CEP250, ZNF528, VAMP5, CEP19, ZNF862, CAPN12, PCIF1, ECI2, C21orf91, C20orf96, USP12,
PRSS23, FOXC1, GIT2, SOWAHB, WDCP, ZNF329, DAGLA, NDUFA3, CENPV, DEPDC1B, SNX2, PTDSS1, TNFRSF4, ATXN10, SIGLEC10, CTCFL, PCGF6, TTC34, ZSCAN25, CCN4, URGCP, CDC42EP4, CHMP1B, WNT10A, SNAP25,
CD83, MEI1, NKPD1, CAPN15, GADD45A, OPA1, C9orf78, SDHAF1, PAPOLA, SKA3, INTS11, LIPE, DOHH, PSME1, COMMD3, PEF1, ARHGAP31, H2BC3, RALGPS2, ERN1, CST6, NET1, CBX1, DSCAM, SIM2,
ANKRD52, SLC22A3, RPS2, CTBS, DUSP2, PHETA2, MED15, ARL6IP1, DGAT2, EMC2, BMP2K, ALG10, FASTKD5, PUM1, TMEM163, OSBPL1A, CYBA, NTN4, PLRG1, LRRC37B, PLEKHB1, COL12A1, NLGN2, CCKBR, SNRPA,
INSL3, PSMD1, TOR2A, RASAL2, AKAP8, ZNF148, PPIG, CBFA2T3, SCAMP4, HFE, TBC1D12, NUS1, ZNF346, FCHSD2, TMEM132D, ZNF789, VANGL1, VEZT, ARHGAP12, H3-4, CBLL1, PTS, TUBA1C, FLYWCH1, CRIPAK,
PSMF1, C15orf61, KIF3C, CDHR1, APBB1, RAPGEF1, MICB, MPO, ZFTRAF1, ACRBP, MXD4, FGFR3, MAP7, LARP1, ATF5, ZNF48, HESX1, NFKBIE, ATF1, IGBP1, PTK2B, DCTN5, ATP6V0B, TIA1, CCDC186,
SYNE2, SLC4A4, CCDC63, SYNPR, POMGNT1, TMEM145, WDR45B, ARL4D, RAI14, CCDC127, TBC1D22B, LILRA2, BAX, CASZ1, C16orf90, TUFM, ENC1, PRR25, THAP12, TMEM245, PLS1, SRP19, HLA-C, TMEM161B, SLC25A24,
ANO6, FAM182B, FAM168B, FOXL1, APAF1, ASPA, SLC35A2, AP3M1, RPL22, SLC66A1, GNA15, PCED1A, PRSS53, EXOC7, ICAM1, MAEA, VAMP4, SDE2, UBR5, RAB26, EBF1, CLDN19, SMIM26, APBB2, MGST1,
INO80C, MME, TMEM161A, TSLIG1, PAFAH1B1, COA1, POLL, CDS2, CHGB, CALM2, M6PR, URGCP-MRPS24, DPM3, POLR2H, ZBTB4, RPS6KA5, EIF1AD, UCHL3, P3R3URF, H2BC12, ZNF66, ERI1, API5, SCRIB, MFSD11,
FOXM1, DUS1L, ZHX1-C8orf76, C19orf38, ELAVL3, MROH5, CSNK2A1, ZKSCAN5, VSTM2B, CRPPA, LTA, PITPNM1, CRYBG3, PAK2, ZNF605, NTNG1, SNRPA1, SLC37A2, ATP1A3, PEX7, IGLL5, CACNB3, PTPN3, PMS1, FHIP2A,
ANKRD63, SLC66A2, SLC35A3, TUSC1, ABCB8, PCDHGB6, EIF5B, U2AF2, RPIA, ANKRD37, PYY, MICALL1, GRTP1, PRAF2, MRE11, PCDHGA8, SLC60A2, TFAP2C, LYPD3, EMC3, MAP6D1, CGREF1, NDUFB5, ARHGAP32, FMNL3,
PAK4, TJAP1, SERPINA1, SEMA4A, RNF5, PRMT2, OLFML2B, CRMP1, PCGF1, GPALPP1, GLOD4, TBC1D32, HOXD9, ITIH5, NDE1, CEMP1, MNT, SDK1, SLC12A2, ALDH1A3, TSPAN18, NXN, MMUT, NPAS4, DENND2A,
SLC37A1, SPICE1, PDSS2, CCDC183, PRKAR1B, SERAC1, BEST2, NRCAM, NEK1, OPHN1, PSME2, CELF1, HES2, RASSF3, CA5B, MRGPRF, CCDC91, TCTA, RAB41, APOE, MEX3B, ALG9, SLC34A3, AKAP9, MON2,
LBHD2, POLR3A, ANKRD27, GYS1, TMEM9, ALDH16A1, ACAD9, PEX3, B3GNT4, LYPD6, STUM, KLK2, CRTC1, PPP1R9B, IER5L, CPNE3, SHMT1, ENPP1, CEP72, C7orf25, XRCC1, RRP7A, KICS2, AOC1, PPIL6,
FOXL2, C1QTNF8, SCO1, FXYD1, ST6GAL1, HIKESHI, BCL6B, PPY, PANK2, TSPAN31, USP48, ELAC1, AVPR1A, MRGPRE, MTRES1, AKAP1, ANXA6, YIPF3, GNB3, MIDN, REL, CNNM3, HOOK3, ZCCHC2, HHAT,
PDCD2L, LRRC75A, IKZF3, CTR9, MAGI1, HOATZ, ANXA2, HEATR3, TIMELESS, C1QTNF9B, PHF23, ZNF44, ENOSF1, RAC1, ABCA13, SORBS3, PRRC2B, GABRD, FNTA, FAM199X, D2HGDH, PRDX4, METTL16, WDR27, METTL25,
STK38, LRRC40, MARK3, RAPGEF3, SNRNP40, GPANK1, HEY1, ZBTB11, RSPO3, RPUSD4, TCL1A, ACAA2, SENP5, C5orf22, EPHA8, TAF11, LYPLAL1, ZNF471, ABRAXAS2, MBD4, DUOX1, PPIC, TRIM13, IFITM10, AP4M1,
POLB, PSMD6, ODAD4, ZC3H15, CFAP144, CDH18, MED24, ZFYVE19, RP1L1, ZP1, DHX33, MN1, CDKL3, SOX3, CALCOCO2, MAP4K2, DPYS, C16orf54, CHIC2, SCARB2, NKAIN2, DHRS1, QPCTL, GPR155, MINPP1,
SERP1, LIM2, BPNT1, ZC3H12A, NACA2, GFY, PTPRN2, ZEB1, NDUFA2, CES3, GNG14, PGBD1, ZNG1E, FAM53A, ANKRD29, CD300LG, TNNC1, IRX1, SLC2A13, CDK9, ERBB3, NOL4L, NCOA7, CEP15, WNT5B,
GPIHBP1, DYNC1H1, KLK1, SMYD4, SELENOI, SMIM10L2A, PHTF1, GK, PIPOX, AGXT, ATG2B, AKR1A1, SLC30A2, SFTPC, NDST1, MYH11, MAP3K1, CDCP1, STIM1, UNCX, RAB23, PARP9, DLX1, NR5A1, ISOC2,
MSC, ZDHHC18, CDC40, CGB7, ZMIZ2, PRKAB1, FOXN4, BAP1, ELK3, CSF1R, DEF8, PGGT1B, FOXL2NB, AGO1, KDM1B, UPK1A, GLP1R, MAP4, NAA80, MYO10, BRF2, STPG4, FUT8, JAG1, ATP5MK,
BCAS4, PIERCE2, MT1G, CNIH2, PRSS22, DNAI4, PI4KB, EDRF1, PAX2, AMPH, ARRDC2, DTNA, FILIP1L, LCA5L, ARHGEF4, GET1, TSPAN33, ALPL, COL26A1, PITRM1, GALR1, TNK2, PLAAT4, KCNH3, GCAT,
SLC17A3, PARP8, SHD, HDGFL2, TOMM20, FAM241B, VWA5B2, USP40, SLC7A2, ATP5PF, ZSWIM9, GLRA3, CENPX, SLC4A1, R3HCC1L, SAP30BP, EMP3, CEACAM7, INAFM1, SNAI1, AMMECR1L, TDP2, EIF5A2, HSPD1, SOX12,
BUB1B, FICD, MRTO4, CDK17, VDAC1, SPC25, PCBD2, ZNF395, POLR2C, SPAG4, HLCS, BHLHA9, FAH, BUD13, UGP2, PIGC, EZH2, TCF20, APIP, L3MBTL3, FBXL5, IFNGR1, NISCH, PC, SPACDR,
UQCC5, ZNF490, ATE1, C1orf232, SLC26A1, ULK4, LEPROTL1, SLFN12L, TNIK, KLHL5, COL18A1, NRBP2, SLC27A1, SMIM7, PLA2G2E, SPHKAP, CSPP1, SAMD15, ACTC1, CKB, PTMA, MYCL, UNC50, DR1, KIAA0586,
GAL3ST3, WHR1, DMRTA1, FZD9, TMBIM6, DMRT3, SETD6, EBPL, TSPAN4, CTXN2, SYT12, MYO1D, RUVBL2, MCRIP2, TLN2, UBE2D4, LAD1, HOXB3, KIF19, GRAMD2A, RRBP1, CHMP4B, PLCD4, TPRG1L, NF1,
THAP8, ASB1, NR1D2, GMNC, ZNF502, CCDC13, TEFM, NTNG2, TRIM25, CTNNAL1, SEPTIN2, PML, PSMB10, CDH23, PATJ, HIPK3, TAPBP, GALK1, NICN1, CIT, TUBG2, SLURP2, LZTS3, ZNF335, VPS52,
OPLAH, NEURL3, SLC16A1, PLD4, CLPB, CFAP210, CD68, MYO7B, NEU2, CARD8, OBSCN, NEGR1, ABHD17B, LST1, KCTD2, SLC4A3, ZNF721, ZCCHC24, HSPA8, MAP3K10, ASZ1, SLIT1, SUGT1, CTSF, STK40,
SENP3, ZNF596, SEMA7A, PNCK, AMZ2, PLPPR1, HRC, SLC2A6, PCDHGC4, ARAP1, TRAF7, SRPK1, TMED8, TAB2, RAI2, GOLPH3, BAZ2B, LUZP1, NXPH3, NEUROD1, GAD1, SLC35E3, KRT78, C15orf40, SLC35F1,
C16orf46, AMACR, GTF2I, TSSK2, RIBC2, IL5, ERMP1, GTSE1, GAS1, RAB32, IL20RA, CLDN16, OTUD1, NOP14, CNOT4, ZNF512, PJVK, PSMA1, DFFA, INVS, RPAIN, STARD3, TRIP4, KCNH7, SOD2,
PIBF1, TTC23, IPO11, HAS3, TDRD1, ZNF841, PPA1, ACTA1, ZNF2, FBLN1, PIP4P2, ADAM23, TYMS, MTG1, TSC2, LRIG1, KIF3A, SYDE2, TCEANC2, L2HGDH, NANP, MRPS2, USP10, GSTM4, CXCL3,
SEC24C, ST6GALNAC4, SVOP, PUS7L, DCDC2, WDR87, SLC25A42, ACOX2, POLR3C, ANKS3, OGFRL1, AIMP2, NT5DC3, COQ2, ADAM17, USF1, SNX7, CCDC22, ADSL, LURAP1, SHISA2, GHR, KLHL27, RAB36, ZFR2,
NLRC5, IQGAP2, RGCC, ATIC, EFCC1, RNF31, NPEPPS, PRCD, AMH, SETD1A, LRRC8B, HHIP, HRH1, GLIS3, GAL3ST2, SLC25A32, CCNF, CDK6, FEZ1, JRK, FLCN, CNPY1, HNRNPA0, UXS1, HES3,
PYM1, ENTPD4, CTRB2, TRMT112, ASPDH, PTPRG, FBRS, STEAP1, FLYWCH2, BIN3, ISOC1, DIRAS1, DDX18, PHOSPHO1, LKAAEAR1, SRPK2, PDCL2, SMIM29, ST6GALNAC1, INPP5K, SRSF9, COPS3, RPS3, NSMAF, ENHO,
NIFK, RPEL1, DIAPH2, INCENP, TWIST1, DIS3L2, KCNS1, HERC1, TOGARAM1, HOXC5, SLCO2B1, PLK2, TBC1D2, STOM, TRIM59, ATP1A1, CLIC6, WWP1, JADE2, PRKAR2B, CSF3R, EVC, SGTB, NDUFB1, TSNARE1,
FABP5, PRICKLE3, TTC17, KREMEN2, NHP2, SLC4A2, PRPF8, GNPAT, ARF1, LGI2, ABHD17C, WDFY2, HSPA1B, GNG8, SSPOP, JUNB, CDNF, GPR143, ZNF493, SLC24A3, DCPH1, ISG20L2, FAM13B, TARDBP, ZBTB44,
THAP1, TRIM14, DLAT, GJB3, SDHD, APOC3, ECHDC2, ALS2CL, GMFB, UBXN6, MCAT, DHX37, SYT14, ZDHHC7, ITGB8, SLMAP, RBM39, NCOA4, CORO2A, EDN2, CFDP1, P4HA1, ADCY4, TRIM6, ANGPTL8,
UST, SNX18, VPS37C, APPL1, TPST1, OTOP2, BLTP2, SLX4, GRN, DYNLT3, HMGXB3, EXOG, DNAAF19, B4GALNT4, SLC10A7, DLEU7, CBLN3, LMBRD1, ADAMTS18, ROBO2, SLC25A31, ZNF445, MPG, DDX47, SPOCD1,
SRD5A3, MVB12B, FBXO27, UBXN4, ZNF652, MFNG, TP73, COA7, UBL3, PLK5, ANGEL1, MTMR3, RAB11FIP1, ZFP90, THSD8, DNAAF11, ARK2N, DEAF1, RAD21, PPHLN1, ATG16L1, BCL9, NAA16, EXOC3L2, GRB2,
HOXB4, STK17A, EEF1D, PGS1, CALU, KDELR1, DNALI1, MGAT3, ADCY6, OGDH, OLFML2A, COPZ2, SLC46A3, MRC2, ZBTB34, ZNF470, ARHGEF18, KCND3, SLF1, GIT1, XPO1, PAQR3, SECISBP2L, IFT88, DIO1,
HOMER1, RNPEP, NADK2, LEPR, PRPF40B, POP1, TMEM60, VASH1, SBK1, GPR26, SOCS4, SFRP5, TSC22D2, SLC33A1, POLI, F2RL3, SOX1, ENTPD7, BAIAP2, FBXO4, ZNF433, CCDC146, TTC7B, TBC1D10A, MBIP,
ELOVL2, IFNL3, IKZF4, EIF2B5, STEAP4, HYAL3, KRT15, DPYSL2, VIM, RGS16, PITHD1, MTO1, CMTM1, CYRIB, ASIC3, NCAPG2, HSH2D, GTF3C1, ISM1, CADM1, KANK2, LTK, NKX2-8, MPC2, CDON,
CHCHD3, ZBTB7A, TMOD2, SLC35H1, EHD1, PLD3, AAGAB, DCLRE1C, PPTC7, EIF4EBP3, ARHGEF11, RAP1A, VPS33A, NDN, KLHL15, UCP2, SLC25A1, KDM5A, NAP1L5, DGKI, C2CD4C, ERRFI1, ANKRA2, CCDC140, ZCRB1,
CXCL16, RPL21, FOXO6, CEBPZ, GPRIN1, LHFPL4, POLA2, PCGF2, ATAD3A, NT5C3A, ARHGEF15, COL23A1, SEC61A2, AHCYL1, CAMK1, ACOT11, NUDT18, SNAP23, VRK1, CASP7, CDA, ZMYM3, YWHAE, UBAC2, SPTBN2,
WFDC3, PRICKLE1, CPM, ARFIP2, CPLX3, PEX11G, ZRSR2, PEX13, CYB5D2, SURF4, NCK2, BICRAL, ADCY3, SNAI3, RALA, KIF18A, ZNF726, UBA52, COMTD1, DCP1B, RAB21, STKLD1, AFG1L, PSMG2, TRABD2A,
YARS1, C5orf52, NR1H3, ERLIN2, SYCE1, JUND, B4GALNT1, NDC1, ABLIM1, TGIF2, BRIP1, ADGRD2, MAPK13, AKAP11, PUSL1, PAEP, SAT1, MRPS9, POU3F3, SYT2, RSRC1, CYB561D1, SYNGAP1, GBGT1, ATP12A,
RNF220, BIRC2, ZBED8, RFX8, LETM2, ACTRT2, SPTBN1, COPG2, UBP1, CTBP1, PPP4R2, LRRC10B, CMC1, STX4, SPATA2L, LCK, RTKN2, PTPA, ATG12, RARS2, ESCO2, GAK, H3-3A, RECQL4, CAMK2D,
ASPNAT, SNRPD2, BPTF, NKX6-3, HERC2, RGL2, KHDC3L, HDAC5, CTSB, SPIB, HK3, MRPL35, SURF1, MOGAT1, VTA1, ZCWPW1, CTSA, MYLK3, TRIR, LBH, FGF17, SLC35G3, EXOC2, C9orf85, GPI,
KHK, HIBADH, PDE4D, MISFA, SRSF11, ZFP36, KSR2, HDAC2, PPP1R3B, CEP41, LSM1, EPHA2, MED1, BECN1, FANCG, CCDC169, CDIP1, PPP1R42, ACTR2, GOLGA7B, H2BC11, PITX1, DNAJB13, MYT1L, NDRG4,
TMEM216, BRINP2, COLEC12, MGP, SLC35F6, BRSK2, POLR1C, ACER1, RNF167, STC1, PUM3, ACLY, ZNF99, TP53I13, TADA3, DENND1B, MED12L, INSR, ASIC4, SEC22B, MPC1L, GRIN2D, LXN, PNPLA2, TNRC6C,
LGALS8, SLC45A3, TRBV20OR9-2, CPAMD8, C2CD2, CNNM2, AMOTL2, SNCG, TMEM183A, SOS2, SPACA6, CNTN4, PSTK, HPS3, EIF3H, SLC35A4, CHRAC1, DSP, DRC4, CFAP54, CTNNBL1, ACKR5, TINF2, ZMYM5, PGK1,
UBE2Q2P16, PDGFC, ZNF133, MAP1A, RHOV, SOD1, ZDBF2, NOL7, ZNF625, SHANK1, SAC3D1, TACC3, TRIM36, KIF13B, CDH24, TSN, ARF3, SLC18A2, LGALS1, TRIM67, DNER, SGK1, TLX3, RAP1B, DNAJB4,
MSRB1, KCNS3, HDHD2, TRAFD1, PARK7, FAM229B, CCDC180, ZNF420, MAPK1IP1L, KLHL22, HCRTR1, GATA6, CD8A, TGFA, NOLC1, GLI2, PXMP2, ACAT1, NAV2, CAMSAP1, MAX, CAB39, AMOT, GASK1B, TMEM181,
VPS50, FERD3L, TMEM177, MORN5, JPT2, ZNF696, FOXI1, BOLA3, MICAL3, MLLT1, VPS35L, ANKRD13D, PDLIM7, GLS2, PDE4C, EPB41L4A, SDF4, STYX, RHOG, PHF21A, NFATC2IP, ABHD15, RPS19BP1, TLK1, ZNF74,
OGDHL, CXorf58, FAXC, SLC2A11, DAB2IP, DPH3, H1-2, NFIX, EFCAB12, PCNX4, POLR3B, TDP1, RAPSN, SPAG8, FERMT1, SPAG9, TMEM242, GBA2, INTS15, TRPV4, GHRHR, SLC26A11, HOXA10, TBKBP1, CFTR,
UBE2L6, RPL3, UQCC6, ANO2, JOSD2, MYOM2, NOD2, RGS2, TFAP4, PADI1, DESI2, HTRA2, ZBTB9, ZDHHC17, CFAP61, SYNM, POC5, PARP16, MAN2A2, CFAP251, SMARCD1, HSPB2-C11orf52, ABCC3, DZIP1L, ESS2,
PHYHIP, MNS1, MAD2L1, EAF2, ZNF274, AJAP1, AGFG2, IVNS1ABP, ETHE1, DNTTIP1, CCNQ, CCDC14, TLDC2, MTAP, SLCO4C1, BLOC1S4, FGF18, IGHD3-3, FBXO17, MTNAP1, TCF3, NEK4, TUBA4A, AGPAT5, THAP7,
DUSP9, CADM4, MAP2, NEK7, VRK3, HORMAD2, PYURF, ZNF615, ACVR2B, MRPL52, TUBB4A, CTDSPL, FSCN2, CRY2, ANXA5, RFX6, ZNF229, GPBP1L1, EHD2, SLC10A3, ALOX12, C19orf53, EPOR, STK11IP, F2R,
CDKN1A, H2BC4, PPM1J, TAX1BP1, SFXN4, SRM, MOK, CCDC112, WDR18, STK10, SSX2IP, CPD, REXO5, PDZD4, ANKHD1-EIF4EBP3, HS3ST1, PPP1R3F, ARHGAP28, LYST, PPIP5K2, INTS13, RCN1, STARD3NL, CHCHD6, LRRD1,
BOK, PI4KA, SLC20A1, ANKRD54, IL23A, LDAH, NRN1L, BBIP1, ULBP3, NOD1, SUFU, ATP5PO, CPT1A, TMEM171, SLC35B4, TMEM254, STAT6, AMBRA1, SPINT1, CEP170, BORCS7, ADAMTS3, FAM91A1, BMPER, KLHDC7B,
PRR5, ANKRD11, PLAUR, PALM3, ATP6V1H, H2BC5, LIPH, CLEC9A, SCD5, AGPAT1, COPS4, LIN52, GIP, GRK5, PLPPR5, FGFRL1, UNC5CL, C15orf62, USP35, PPP4C, LYRM4, CCDC81, IFT25, LRRK2, SPTSSB,
IGSF21, ZP3, C17orf107, PRELID3B, RNF224, SRGAP1, KIF1B, CRAT, INMT-MINDY4, DHX57, HSP90B1, KLF1, FCHO1, CHST10, GTF3C4, SSB, INTS3, PPP2R5E, KCNK16, CLN6, INTS1, RASGEF1A, RAD9A, PRKCG, NME3,
CLN5, TCTN2, NNT, MCOLN2, SFT2D2, ZAR1L, DAP, HNRNPUL2, ARMH1, LAMC3, EIF3D, BRIX1, KIAA0930, DDI2, C20orf141, DERPC, MCM7, CLCN3, EGLN2, ARHGEF17, DOC2B, WBP2NL, BMS1, ZNRF2, IDNK,
WDR35, TRGV1, FLAD1, PHLPP2, ACOT8, ARTN, NPHS1, RUNX1T1, ELF2, C11orf91, SART1, RPL36A-HNRNPH2, PRR11, B3GNT8, WWC3, SOX14, QNG1, GRHPR, ZNF281, FAM25C, IFT46, ANKRD18B, DIP2C, AQP7, GPM6B,
SAP18, SPEN, KDM4D, RREB1, RNF6, CAMK2G, PREX1, RAB5IF, AZGP1, RACGAP1, HTR1A, KARS1, DTX2, NEURL4, SLC19A1, ZBTB33, RND3, SHROOM2, KANSL1, SRD5A2, FXYD6, UPP2, QARS1, C22orf46P, KIF2A,
SRRM5, THSD7A, CZIB, PPIL3, TSEN54, SRRM4, TREX2, ZFY, LINC02881, SGK2, QRFPR, ARX, SNRNP200, KHDRBS3, ELMOD2, SLC6A6, NELL1, SLC11A2, PTPRB, LRRC28, MAL2, BBS4, GNG13, DBH, SPATA8,
ALDH3B2, ZNF324, TMOD1, CAPZA1, CHN2, ARC, POMC, MDK, FSCN1, SARAF, NFIB, RRAGB, TOX2, SLC17A9, WDR83OS, GTF2H2C, PPP6C, UVRAG, RPL18A, CPA5, GPR148, CACNA1F, C11orf98, MEX3A, ADAMTS10,
SLC1A7, FAM227A, BIRC5, SYNRG, TCAIM, MTX1, COQ6, FAM120AOS, IFIT5, YIPF2, GRIN2C, NCS1, NAA10, OSBPL8, AK2, P4HTM, AEBP1, IRAK3, MOCS1, NDUFB8, AKT1, MTA3, SUCLG2, ZNF582, KLK14,
ACADSB, SLC44A4, PDRG1, PPP1R3E, FANCE, C2orf92, PDPK1, VDR, MRPS27, BAALC, FOXL3, TBC1D7, IPO5, KDM6B, ZNF575, ENTPD6, ZC3H7A, CFAP298-TCP10L, WBP2, SOX30, HARS2, GOLM2, UBE2R2, CRLS1, ABHD1,
TAC1, GLRX5, HOXB7, NDUFAF5, SMARCA1, ZBTB42, GPR150, TENT4B, SERPINF1, MTIF2, RGS9, VIRMA, SAP130, CD24, ST20, TRADD, NPC2, ZNF550, ARHGAP4, SYT5, DAB2, GNG10, SNX12, KCNJ14, FAM9C,
ZNF385C, UBE2E2, HPCAL4, ZBTB25, POU5F2, RERG, C19orf81, RAE1, MFAP3, FAF1, SLC38A8, HMGCS1, NYAP1, FBXO39, IMPACT, PMM2, PRIMPOL, EPHX4, LRP10, GLUD1, SUCO, JAZF1, CADM3, CCNT2, CENPM,
TMEM53, PPP1R36, HERC5, QDPR, MAP3K15, PSMD12, MIMS1, MTG2, ACSBG1, CORO2B, ERCC8, WDR4, ALDH1L1, PRR14L, ITIH4, LDHB, RBPMS, LRRC75B, LINC03040, PFDN4, R3HDM2, CHRM3, CPVL, SRD5A1, BAG2,
PRPF38B, STAT5A, CYP2D6, SPRYD3, CMTR1, CXADR, MYDGF, LYNX1, OTUB2, PCNP, PPP2R1B, PODXL, LSP1, SLC33A2, DAAM1, FAM171A1, DNAJC10, NDUFB11, PLSCR3, ITGB7, SLC1A5, GPR62, ASPHD2, WDR5, NRDC,
PAFAH1B3, SERPINB6, HMX2, EIF4A3, EIF1AX, PRUNE2, PEX11B, NALF1, IL17RB, DDX59, CLPSL1, RYR2, SUSD2, RER1, SSR2, PTPRS, JMJD1C, RNF151, CCDC8, PPDPF, TSPAN32, LTN1, PITX2, ABHD4, ETAA1,
NFKBIL1, MRPS12, RNF157, DDX25, ASXL1, PRR29, ME2, SLC25A4, USP4, TYW1B, RHOB, ZNF835, FDX2, ZNF695, KMT2E, HS1BP3, TRAPPC4, MIOX, EEFSEC, AHCYL2, PYROXD1, NFE2L3, TOR1AIP1, ARFGAP1, TOR4A,
MESP2, GARRE1, CARD10, NRF1, TMEM106C, CCDC148, GSTM5, TPM3, DIPK1A, PDIK1L, ADAT1, HYI, ZNF577, PXN, WNT3A, ROR2, IGSF8, ANKS1B, HOXA7, PREB, PLXNA1, SPAG7, DNLZ, HHIPL1, RPS5,
TSLIG3C, NKX2-1, LMF1, CPOX, SPATA33, CCDC39, KRT14, TRAPPC5, COL25A1, TTLL3, PACRGL, GABRA4, RNF213, C2orf42, LDHAL6B, EML4, RAD23B, GAREM2, PANX2, UBXN7, CLSPN, TMEM164, LRAT, ZNF391, EYA2,
CLDN9, MSX1, CCDC184, CLXN, EIF2AK1, SEMA3A, ARHGDIG, KCNC3, HOXB2, PECAM1, SMURF1, ATAT1, RPRD2, HDGF, LDLR, PPP1R14A, RIMS2, SMIM8, NDRG1, DYNLRB2, COA6, HERC6, ZNF367, TTC21B, PTGES,
RASGEF1B, BRAP, TTC29, MYEOV, NT5C1B, NME2, TAF12, RIN1, TIMMDC1, ODF2L, ZNF710, NSUN2, HMG20B, NUF2, DYRK1A, SGSH, YEATS2, BICDL2, C1orf198, GDPD4, SLC35G1, C11orf21, USP44, CABYR, GALE,
MAP6, MTFR1, GIGYF2, RASGRP2, MPND, HNRNPL, FARS2, GARIN5A, USB1, NPIPB2, SYNDIG1L, FXYD7, GOSR2, ZC4H2, TBX3, RPL29, HPF1, ZNF460, AP2S1, DGKD, HSP90AB1, BIK, TOP2B, STRN4, DPP7,
ZNF8, RAVER1, PPP1R16A, WDR97, ZNF419, IK, FNDC11, SYNGR1, UQCC1, BDP1, NCOA2, CREBZF, ATF6B, FLRT2, CEP43, CAVIN3, PUS3, MSL3, IL1R1, LAMA4, SUPT20H, ZDHHC13, GTF2F2, ATOH8, EMSY,
APOBEC3D, P3H1, MATCAP1, CCPG1, ZNF384, EEPD1, PDGFD, POMK, CLASP1, KDSR, TSC22D1, ZBTB21, TMIE, PANK3, TRMT5, AK9, SYVN1, RNF115, LILRA4, LOXL1, POU4F1, MRTFB, DCP2, STARD4, MEIOC,
ZNF507, NEUROG2, MAPRE2, HSDL2, MKNK2, KCNJ12, GTF2F1, RNF183, RAB3IL1, EPHA3, BTK, ZFP36L1, EGFL7, TJP1, ZKSCAN1, ILRUN, NLGN4X, XPNPEP1, ZSWIM5, JARID2, MBOAT1, EHBP1, RIDA, ELMOD1, NGF,
CISD2, ZNF668, TTC22, MBNL3, CARMIL3, SIRT7, MAFA, STX7, UBE3D, MFHAS1, EBF3, RBMXL1, PGPEP1, SH3BP1, ZNF626, OTUD5, NGRN, ABCC4, MYO6, CAMK2N1, PTPRK, ZFAND2A, DNAL1, ZNF197, RASAL1,
PDE11A, BCAT2, ULBP1, NAT9, GNAT2, SHOC1, MARCHF10, CFAP298, SH2B3, EMX1, ZNF516, TMEM220, CEMIP2, DPM1, SFT2D1, DHX38, SPDYA, EXD2, LCN8, SNRNP48, BCAS3, IL18R1, CLSTN2, LACTB2, MIEF2,
KRABD4, WDR36, CFAP206, DNAAF9, OSBPL5, AQR, METTL3, AGAP1, VPS9D1, ZSCAN10, CCDC134, DHCR24, TARS2, CD8B2, AAAS, ALG13, KCMF1, TCF24, PPM1L, PLEKHA2, SLC39A10, FKBP7, TRIM52, ZIC3, CHRNA4,
ARRDC1, TTL, KDM3A, TOP1, COQ7, RPL37, SACK1F, DAZAP2, ARHGEF16, MYLK2, TXK, MPPE1, BTBD10, STRADA, FAM222A, TXNL4B, DPP8, PRKCQ, SLCO5A1, AMN1, NTRK1, ZNF33B, E2F4, PPP1R2, ELOA,
SYCE2, NUDCD1, SLC25A21, KAT6B, SHPK, CAAP1, PLAC8, NIBAN3, UQCC4, ZNF549, BBS1, UTP25, ZDHHC8, CLDN25, LIAT1, PCSK1, EIF4B, YTHDF1, PTPMT1, INO80, GABRB2, NEK2, NEURL1, MCF2L2, ZNF534,
CPT2, KAT14, CCDC110, CACHD1, VCPKMT, ARL14EP, ZNF487, PPP1R15B, PGPEP1L, TIRAP, RTL8A, PXT1, PCID2, MSANTD4, LRRC47, TVP23B, MYCN, DGKE, PDZD2, AGTRAP, PLBD1, SOX18, PRXL2B, ESF1, NAA50,
MSI1, TULP3, ATXN7, H2AC12, KRTCAP2, ANGPTL2, SLC6A2, USF2, COMP, NAA15, P3H2, ZNF292, SH2D7, DEDD, KISS1R, INTS8, LSM3, ARMH3, ZNF28, PRKCSH, CACNG2, IPO8, CATSPERZ, TMEM265, EPS8L1,
SPATA20, SPOP, GATC, NATD1, STON1, HOXA13, PRF1, CD302, NOXA1, AP5M1, CEP20, TMEM271, EEF1B2, ATP6V0A1, CHST3, FST, USP47, RPL27, SPG21, EXT2, SPNS3, CYP2A7, PFKFB3, HS2ST1, SLC27A3,
ACSS2, ZBTB8A, TENM3, DOK1, POTEH, SCHIP1, OSER1, ACAN, MRPL30, CPSF2, PIEZO2, PPP2R2A, SCARF2, CHKB, INTS2, GAD2, PLPP3, MYEF2, RPP38, TM6SF2, SEPTIN5, TARS3, CYTH1, MYG1, TMSB15B,
ALPG, KCNG3, FBXL12, NSMCE4A, CDCA4, DHX15, RCC1, CYP4X1, LCAT, TCF7, MYLK, JMJD7, ATRIP, HIP1, EHD4, NAPA, H2AC11, ERFE, INTS14, MOB3B, GLS, KCND2, CBLN2, MRPL17, CRAMP1,
ZPBP2, ITGAE, TNS3, TMEM160, AKIRIN1, MTHFD1L, PRRG2, GLCE, VRTN, DMRT2, ERLIN1, ZNF844, TRIB2, LRRFIP1, MPP3, ZNF875, MIEN1, TMTC2, AMZ1, SPAG6, NLRP12, PRMT1, PRORP, CC2D2B, ZNF85,
MASTL, ETV4, ASB6, PARP1, PHF7, MRPL3, ADK, GLTP, PROM2, BBS7, S100A1, CAMK2A, CD22, TM2D1, CHPF, ZNF888, LMCD1, KCNAB2, CACNB1, TRAPPC9, NCAN, SLC71A2, HAMP, TNFRSF25, DDX6,
THRAP3, CIAPIN1, PITPNC1, TIFA, NEBL, ZBTB7C, MED16, HOXC4, E2F8, KCNV1, CC2D1A, ZC3H7B, EIF2A, RASD1, SMARCA2, KIF4B, FBXO30, TNFSF12, CCDC117, PRR18, TMEM248, USO1, PHF24, ZNF212, NOL9,
USP50, CEP57L1, ITPRID1, OFD1, URM1, UAP1L1, GGT1, MFN1, TMEM235, CCAR2, SMG9, FLT3LG, TPR, POLG2, ATP6V1B2, ASCC2, LAMA1, LYSMD1, STX5, ERFL, TEP1, TTC9, METRNL, MOCOS, SIPA1L1,
ZC3HAV1, SP9, ATXN7L1, MINAR1, LNP1, GDE1, SERPINB8, GNAQ, NSFL1C, ACADM, SEPTIN4, EMC1, DPY30, QRICH2, UPK3A, DEXI, FGF13, BFSP1, MARCHF9, CBLB, LONP2, ACTR1B, BHMT, ADGB, CHCHD2,
ANKRD13B, HRH2, RPL38, PSAT1, PKD1L2, F10, WNT11, THY1, RCE1, HMSD, DYSF, SUMF2, SKA2, RNF114, SPTLC1, NOVA2, STXBP2, SPSB1, AKR7L, GABPB2, TTLL1, ATOSB, PPIL4, CDC42EP1, NDUFAF6,
SLC44A2, HAUS3, RPRD1A, FOXJ3, SRBD1, FEZF1, UBE2E3, RAMP3, HES6, UROC1, LYPD6B, CDC34, ZNF461, FBXO42, ZNF439, B4GALT4, WFS1, HNRNPDL, IFITM5, MIA2, NMNAT3, TIPIN, ACOT13, ZDHHC9, ASF1B,
SELENOH, NUDT21, STPG1, NOL4, PPARA, EXTL2, PHF1, MRPL42, RFC1, PIAS3, KATNAL2, SLC52A2, PLD5, GPR6, CLP1, PSIP1, HACL2, PTMS, TMEM151A, GRAMD1B, EFCAB13, CORT, TBX5, SNPH, CLK1,
NUDT14, DCTPP1, STX1B, ATG10, TACR2, FAT4, ELP5, POP7, LOXHD1, NDUFA7, DLGAP4, YWHAQ, PKNOX1, UBAP1, P2RX6, SOCS2, OLIG2, USP28, HIF1AN, PABPN1, VPS53, PRMT2IP, PON2, TNNI2, TIMM17B,
TMEM237, NFXL1, LRFN1, PVR, RIMOC1, FAXDC2, UPP1, MED22, EVPL, CCND1, CHRNB4, SMAP2, GJD3, RB1, FEM1B, TTC38, EPPK1, ANPEP, MAPDA, VARS2, ADCY9, COA8, ZCCHC18, ROGDI, TMEM184A,
ST14, NPLOC4, PIK3C2A, FBXO41, MAEL, SH2D4A, SERPINI1, SPATA4, BGN, OCIAD1, BMP4, GPR156, SH3BGR, TRNP1, SMTN, SEC61B, GK5, AGO3, GSPT1, EVX2, NFYB, SLC39A7, ZNF321P, TRAPPC6A, SRGAP2,
C21orf58, ADIPOR2, TGFBRAP1, CPNE6, JPT1, KAZALD1, RFFL, TOLLIP, RCHY1, HLA-DOA, HIGD1A, ZCWPW2, GSTO1, FABP3, MTF1, THEM6, KCTD11, FBN3, EPHX2, TMEM106A, CAPN2, ANO8, ARMC8, IKZF5, ZDHHC16,
GAB2, ILDR2, DGKH, RIT1, RAB5A, PAPSS1, NPEPL1, DENND4C, STC2, EMC7, FAM222B, CYTH3, PCDH9, TRIM23, TACC2, IL17D, IPO4, TBC1D22A, NACC2, LPIN2, RABGGTB, TMCO6, ZNF891, RGL1, CCDC82,
KIF26B, BABAM1, RCOR1, KRTAP5-10, CPA6, ZNF780A, C20orf204, GPR161, HAUS5, DRC8, ESRRA, CTRC, DECR2, PNKP, VPS29, ALX4, FANCI, NEDD4L, MIR9-1HG, MAMLD1, MRPL50, ABCC10, CHRNB1, C12orf60, SHTN1,
KMT2D, DEFB121, RNF168, RBM19, HIVEP1, PELO, REN, CEP290, CD320, P2RX1, AKAIN1, MMP2, FRMPD1, LYPLA1, MRLN, TMEM167A, SELENOV, FZD8, WIZ, STOX1, ADGRL2, GPR39, LAMA5, LACC1, SLC12A3,
CCT5, PAIP2B, SHISA4, NADK, RBMS2, ACVR2A, PRKG1, SPTSSA, VPS72, DDX5, SSBP1, CYP4F3, BABAM2, OSBPL9, SLC18B1, PTOV1, ZNF662, ALG1, RNF14, TOPAZ1, DMGDH, DEUP1, CREBL2, DDX17, HDAC4,
ABR, CA13, ENO4, HID1, STK38L, LUZP2, PAPSS2, JAK3, CFAP161, TMEM184B, DPP4, GSTM2, CRLF3, SHISA7, DACT3, DOCK1, COG1, TGIF1, EIF4EBP2, FXR1, TGDS, MT1B, RTL5, FCHO2, HOXA6,
SLC45A1, SRXN1, TBC1D16, LINS1, TP53I3, PTRHD1, CETP, EMC9, ZHX3, CDCA7L, CABP1, PIK3CA, ZC3H3, DNAAF3, SCGN, GLDC, RSPO4, PAH, CDK12, RPL26L1, FAM53C, HAUS7, MPHOSPH10, CSNK1G1, PIGN,
FAAP20, SCRT1, TXNL4A, AP2B1, NR3C1, MKS1, HFM1, SYCP1, VPS4B, RAD52, POGLUT3, NADSYN1, MOGS, MAGI3, TMEM143, PRSS8, PPP1R3D, TYW1, KIFC2, PASK, IQCC, TNK1, KHDRBS1, INS, GOT2,
CMIP, CHRNE, MOB1B, RRP9, ATP5MC3, DIXDC1, SLC26A2, BNIP3L, FA2H, ZNF234, CFAP418, ASAP3, MCRIP1, HOXC9, CEP131, ZNF75D, PRPSAP1, CD7, MYCBP, GPR3, MYO18A, MEGF9, CAMP, KIF23, AIFM3,
G6PC3, TMEM170A, R3HDM4, ORC6, NEU1, SAPCD2, FNTB, IRF8, USPL1, BTRC, SMC6, SPAG16, E4F1, GCNT2, MAP9, VEZF1, SHC3, ZNF362, KLF7, KCTD5, CFAP69, ULK2, DDX23, EMC10, DGAT1,
TRIM24, CARS2, NPY4R, XRRA1, FOSL2, ZBTB45, FAM171A2, SRC, LRRC45, GFI1, CDO1, CH25H, GART, GFUS, CHD1L, FAM13C, RBM27, NXPH2, UTP20, LPAR2, ZNF513, GADL1, ALKBH3, ANKRD9, RGR,
PPME1, SRSF7, TACC1, ASTN1, KYAT1, GAB4, SLC12A8, RELL2, SEC13, UBE4B, GNAI2, RFK, CAPZB, CSNK1E, TSC22D3, SLC25A11, IL16, POGK, SLC7A14, LIFR, FNDC3B, GRPEL1, SIRAL2, PTPN20, NDRG3,
SLC8B1, TRAF4, PALM2AKAP2, TGIF2-RAB5IF, SLIRP, ZNF532, ARL4A, SCAND1, ASCL2, CPTP, SH2B1, ADNP2, TMEM217, MANEA, SCUBE1, SYPL1, SLC25A18, HMG20A, NPY2R, WDR89, CROT, MYH10, GJC2, PKDREJ, IHO1,
ANKHD1, GCFC2, C1orf216, BTBD17, NUDT22, LTO1, WAS, ABCA7, IL17RA, ONECUT1, HADHB, C5orf58, PEX2, DMPK, RPLP0, SH3TC2, RIMS4, CFAP68, PCF11, AXIN2, DZANK1, CRISP2, WARS2, METTL15, PIP5K1B,
ACD, RNF212, SH3GLB1, MCHR1, TTF2, XTBD1, WWC1, CTF1, EXOSC7, MAFB, CFAP157, ZNF76, C5orf15, PAGR1, PHB2, TCEA1, FNIP1, UBOX5, SLC35F2, PIP5K1C, PDIA5, NHS, PDXDC1, IMPDH2, IFT172,
MTBP, ZNF593, RPL17-C18orf32, BCAM, TNNI3, ABCF3, MAP2K7, RASAL3, ZNF407, PRR14, APBB1IP, TARBP1, GNA12, PARP14, SEPTIN12, TCF19, MUC5AC, ORMDL1, DOCK3, POLR3K, TCF25, PLIN4, PLBD2, ENTPD8, HS6ST3,
MAFK, ZNF319, RTEL1, ARHGEF3, HEXIM1, FBXO38, SLC25A16, ANKRD36, ENAH, DYNC2I1, GPR68, SLC46A2, NEK10, KCNK12, YDJC, RXFP3, ZNF692, ISYNA1, BCAP31, UTP18, NDUFAF2, EGFR, STARD7, ZDHHC4, ACAD11,
C2, RABGGTA, DOK4, AP3B1, JMY, PLPP4, GALNT1, MATN1, LAT, KCTD9, EXOC6, LMTK3, SMG6, RWDD2A, AMDHD1, GPD1L, PCED1B, DEFA4, RBM5, PAK6, COG7, CACNB4, ECT2L, FAM86B2, SLC66A3,
DLST, EIF4EBP1, ARMCX4, TMEM256, ANKRD42, FBXL8, DHRS13, RPL18, ODAD2, PRDM14, MANBA, ZNF598, RFESD, CD63, CDYL, SYNE1, ZNF365, HDGFL1, CCDC15, CEND1, PDCD10, RANBP17, ORC2, ZFHX3, SNX21,
MAN2B1, FKBP3, SP3, BICRA, NARF, NRG4, NABP2, RHCG, DDX39B, TIMM21, MCF2L, USP8, DCUN1D5, ZFP2, PRR5-ARHGAP8, GNE, PTPN23, S100Z, CDIN1, C1RL, CDK13, THOC7, TLE7, C2orf72, TMEM209,
BTBD19, SCLT1, ZNF852, WBP4, ARPC2, MPHOSPH9, RAET1L, TTLL13, TET3, R3HDML, KRAS, GOLGA2, PGBD4, OXCT1, VSTM2A, RBBP4, CIAO1, CA2
